Organism: Homo sapiens
Source: Rat Genome Database disease ontology annotations (part 3 of 3)
Further genes annotated only to more specific terms: 594
Evidence codes: EXP inferred from experiment; IAGP association of genotype and phenotype; IDA direct assay; IEP expression pattern; ISO sequence orthology; ISS sequence or structural similarity

Genes annotated directly, continued:
- IVD: IAGP from ClinVar PMID:16602101; IAGP from ClinVar PMID:25741868
- DPP6: IAGP from ClinVar PMID:25741868
- FGF12: IAGP from ClinVar PMID:25741868
- RAI1 (retinoic acid induced 1): IAGP from ClinVar PMID:25741868
- MT-TK: IAGP from ClinVar PMID:12784281
- OTOGL: IAGP from ClinVar PMID:25741868
- ALG11: IAGP from ClinVar PMID:25741868
- NOD2: IAGP from ClinVar PMID:11385576
- TACC1: IAGP from ClinVar PMID:25741868
- OSGEP: IAGP from ClinVar PMID:25741868
- TNNI3: IAGP from ClinVar PMID:25741868
- KCNJ11: ISO PMID:18021373
- MT-TF: IAGP from ClinVar; IAGP from ClinVar PMID:20142618
- EMC1: IAGP from ClinVar PMID:25741868
- SNAP25: EXP from CTD PMID:29942082; IAGP from ClinVar; IAGP from ClinVar PMID:25741868
- BECN1: ISO PMID:20838925
- SPOP: IAGP from ClinVar PMID:25741868
- ASH1L: IAGP from ClinVar; IAGP from ClinVar PMID:25741868
- NMNAT1: IAGP from ClinVar PMID:24940029
- LOC129997381: IAGP from ClinVar PMID:25741868
- DLAT: IAGP from ClinVar PMID:28492532
- VPS51: IAGP from ClinVar PMID:25741868
- DCTN2: IAGP from ClinVar PMID:25741868
- CDH15: IAGP from ClinVar PMID:25741868
- ADK: IAGP from ClinVar PMID:25741868
- MT-ND1: IAGP from ClinVar PMID:15466014; IAGP from ClinVar PMID:25741868
- COL12A1: IAGP from ClinVar PMID:16199547; IAGP from ClinVar PMID:28492532
- TGFB1 (transforming growth factor beta 1): EXP from CTD PMID:29483653
- BSN: IAGP from ClinVar; IAGP from ClinVar PMID:25741868; ISS from MouseDO
- SCN5A: IAGP from ClinVar PMID:12106943; IAGP from ClinVar PMID:25741868
- SDHA: IAGP from ClinVar PMID:20484225; IAGP from ClinVar PMID:25741868
- WNK3: IAGP from ClinVar PMID:25741868
- QRICH1: IAGP from ClinVar PMID:25741868
- FRRS1L: IAGP from ClinVar; IAGP from ClinVar PMID:23056405; IAGP from ClinVar PMID:25741868; 1 more
- RTTN: IAGP from ClinVar PMID:25741868; IAGP from ClinVar PMID:28492532
- PHGDH: IAGP from ClinVar PMID:14645240
- DEPDC5: IAGP from ClinVar; IAGP from ClinVar PMID:23542697; IAGP from ClinVar PMID:25741868; 1 more
- LRP2: IAGP from ClinVar PMID:24406863; IAGP from ClinVar PMID:28492532
- ARX: IAGP from ClinVar PMID:14722918; IAGP from ClinVar PMID:25741868; IAGP from ClinVar PMID:28492532
- PALB2: IAGP from ClinVar PMID:17200668
- GRIA1: IDA PMID:16142284; ISO PMID:19154779
- DIAPH1: IAGP from ClinVar; IAGP from ClinVar PMID:24781755
- SYT1: IAGP from ClinVar; IAGP from ClinVar PMID:15456828
- CDK11B: IAGP from ClinVar PMID:25741868
- PPP1R3F: IAGP from ClinVar PMID:25741868
- COL2A1: IAGP from ClinVar PMID:17078022
- HMGCL: IAGP from ClinVar PMID:12746442
- ANKRD11: EXP from CTD PMID:29942082; IAGP from ClinVar; IAGP from ClinVar PMID:21782149; 2 more
- FOXP1: IAGP from ClinVar PMID:25741868; IAGP from ClinVar PMID:28492532
- GABRG2: IAGP from ClinVar; IAGP from ClinVar PMID:11326275; IAGP from ClinVar PMID:22539854; 1 more
- TRPV4 (transient receptor potential cation channel subfamily V member 4): IAGP from ClinVar PMID:15152081
- DDX11: IAGP from ClinVar PMID:25741868
- KANSL1: IAGP from ClinVar PMID:24056718; IAGP from ClinVar PMID:25741868; IAGP from ClinVar PMID:28492532
- DOK7: IAGP from ClinVar; IAGP from ClinVar PMID:16917026; IAGP from ClinVar PMID:25741868
- VPS4A: IAGP from ClinVar PMID:25741868
- SCN1A: EXP from CTD PMID:15805193; IAGP from ClinVar; IAGP from ClinVar PMID:10742094; 13 more
- AP4E1 (adaptor related protein complex 4 subunit epsilon 1): IAGP from ClinVar PMID:25741868
- CSF1R: IAGP from ClinVar PMID:24120500
- CACNB4 (calcium voltage-gated channel auxiliary subunit beta 4): IAGP from ClinVar PMID:25741868
- CAMK2B: IAGP from ClinVar; IAGP from ClinVar PMID:25741868; IAGP from ClinVar PMID:28492532; 1 more
- ACHE (acetylcholinesterase (Yt blood group)): IDA PMID:7634486
- ABCB1: EXP from CTD PMID:19570321; IAGP PMID:12686700 | treatment, ISO PMID:28303499
- PRX: IAGP from ClinVar PMID:28492532
- CLCN1: IAGP from ClinVar PMID:23152584
- CPT2: IAGP from ClinVar PMID:10090476; IAGP from ClinVar PMID:12673791; IAGP from ClinVar PMID:25741868
- KMT2E: IAGP from ClinVar; IAGP from ClinVar PMID:25741868
- TRAPPC9: IAGP from ClinVar PMID:2000476; IAGP from ClinVar PMID:25741868
- MPV17: IAGP from ClinVar PMID:23714749
- LOC129998727: IAGP from ClinVar PMID:25074461
- UNC80: IAGP from ClinVar; IAGP from ClinVar PMID:25741868
- ATP6V1B2: IAGP from ClinVar PMID:25741868; ISS from MouseDO
- GLRB: IAGP from ClinVar PMID:25741868
- TET3 (tet methylcytosine dioxygenase 3): IAGP from ClinVar PMID:25741868
- PGF: IEP PMID:22160787
- ABI2: IAGP from ClinVar PMID:25741868
- POMT1: IAGP from ClinVar PMID:25741868
- ARV1: IAGP from ClinVar PMID:25741868
- LAMB1: IAGP from ClinVar PMID:25741868
- SHANK1: IAGP from ClinVar PMID:28492532
- NDUFA10: IAGP from ClinVar PMID:25741868
- CACNA2D1: IAGP from ClinVar PMID:25741868
- RGS4: treatment, ISO PMID:28320185
- KDM5B: IAGP from ClinVar; IAGP from ClinVar PMID:25741868
- STXBP1: EXP from CTD PMID:29942082; IAGP from ClinVar; IAGP from ClinVar PMID:18414213; 10 more
- BCS1L: IAGP from ClinVar PMID:25741868
- CAD: IAGP from ClinVar PMID:25741868
- MED12: IAGP from ClinVar; IAGP from ClinVar PMID:25741868
- TRPM3: IAGP from ClinVar; IAGP from ClinVar PMID:25741868
- P2RX2: EXP from CTD PMID:12941474
- MSH2: IAGP from ClinVar PMID:25741868
- EXOSC9: IAGP from ClinVar PMID:25741868
- ASS1: IAGP from ClinVar PMID:12815590; IAGP from ClinVar PMID:23099195; IAGP from ClinVar PMID:28492532; 1 more
- MATN4: IAGP from ClinVar; IAGP from ClinVar PMID:25558065
- IL21R: IAGP from ClinVar PMID:22235133
- FCGR3A: susceptibility, IAGP PMID:17596285
- PHIP: IAGP from ClinVar; IAGP from ClinVar PMID:25741868
- RPS6KA3: IAGP from ClinVar PMID:25741868
- GBE1: IAGP from ClinVar PMID:25741868
- ASXL3: EXP from CTD PMID:29942082; IAGP from ClinVar; IAGP from ClinVar PMID:25741868
- CUBN: IAGP from ClinVar; IAGP from ClinVar PMID:25741868
- KIDINS220: IAGP from ClinVar; IAGP from ClinVar PMID:25741868
- TRAPPC11: IAGP from ClinVar PMID:25741868
- SACS (sacsin molecular chaperone): IAGP from ClinVar PMID:18465152
- CARS2: IAGP from ClinVar PMID:25741868
- NDUFAF7: IAGP from ClinVar PMID:25741868
- PLA2G6: IAGP from ClinVar PMID:16783378; IAGP from ClinVar PMID:18414213; IAGP from ClinVar PMID:25741868
- EPG5: IAGP from ClinVar PMID:25741868
- RASA2: IAGP from ClinVar PMID:28492532
- CD40LG: IAGP from ClinVar PMID:10366125
- VDAC1: EXP from CTD PMID:17893921
- URB2: IAGP from ClinVar PMID:25741868
- NLRP12: IAGP from ClinVar PMID:28492532
- SELENOW: EXP from CTD PMID:19499324
- RERE: IAGP from ClinVar PMID:25741868
- MEF2C (myocyte enhancer factor 2C): EXP from CTD PMID:20412115; IAGP from ClinVar; IAGP from ClinVar PMID:10715212; 1 more
- RALGAPA1: IAGP from ClinVar PMID:24768767
- DLG4: IAGP from ClinVar PMID:25741868
- SLC13A5: IAGP from ClinVar PMID:25741868
- LRBA: IAGP from ClinVar PMID:28492532
- MT-ND4: IAGP from ClinVar PMID:25741868
- PEX6: IAGP from ClinVar; IAGP from ClinVar PMID:15542397
- BLM: IAGP from ClinVar PMID:25741868
- PNKP: IAGP from ClinVar PMID:10446192; IAGP from ClinVar PMID:20118933; IAGP from ClinVar PMID:25728773; 1 more
- KCND3: IAGP from ClinVar PMID:25741868
- MT-TL1: IAGP from ClinVar PMID:10799437
- PIGA (phosphatidylinositol glycan anchor biosynthesis class A): IAGP from ClinVar PMID:25741868
- ADIPOQ: ISO PMID:21976521
- CPLANE1: IAGP from ClinVar PMID:25741868
- LOC129998725: IAGP from ClinVar PMID:25074461
- GLRA1: IAGP from ClinVar PMID:11389164; IAGP from ClinVar PMID:24108130; IAGP from ClinVar PMID:25741868
- DNM1L: IAGP from ClinVar PMID:20696759
- PMM2: IAGP from ClinVar PMID:10386614
- SF3B1: IAGP from ClinVar PMID:25741868
- LONP1: IAGP from ClinVar PMID:25741868
- GAD1: ISO PMID:14620876
- GABRB2: EXP from CTD PMID:29942082; IAGP from ClinVar; IAGP from ClinVar PMID:25741868
- ZC4H2: IAGP from ClinVar PMID:25741868; IAGP from ClinVar PMID:28492532
- PLEKHG2: IAGP from ClinVar PMID:25741868
- MAPK10: IAGP from ClinVar PMID:25741868
- TRAPPC12: IAGP from ClinVar PMID:25741868
- PURA: EXP from CTD PMID:29942082; IAGP from ClinVar; IAGP from ClinVar PMID:25439098; 1 more
- ALDH7A1: IAGP from ClinVar PMID:16159904; IAGP from ClinVar PMID:16199547; IAGP from ClinVar PMID:16491085; 6 more
- KDM5C: IAGP from ClinVar; IAGP from ClinVar PMID:15586325; IAGP from ClinVar PMID:25741868
- KLHL7: IAGP from ClinVar PMID:27392078
- PIGG: IAGP from ClinVar; IAGP from ClinVar PMID:25741868
- ZNF335: IAGP from ClinVar PMID:25741868
- NPHP1: IAGP from ClinVar PMID:16199547
- ROGDI: IAGP from ClinVar PMID:22424600
- CPA6: IAGP from ClinVar PMID:23105115
- ROBO1: IAGP from ClinVar PMID:25741868
- LGI1: IAGP from ClinVar PMID:11810107; IAGP from ClinVar PMID:15079010; IAGP from ClinVar PMID:25741868; 1 more
- IGHMBP2: IAGP from ClinVar PMID:25741868
- RAB40C: IAGP from ClinVar PMID:28492532
- PIK3R2: IAGP from ClinVar PMID:25741868
- ERCC6: IAGP from ClinVar PMID:25741868
- NUSAP1: IAGP from ClinVar PMID:25741868
- NOG: IAGP from ClinVar PMID:25741868
- CIC: IAGP from ClinVar; IAGP from ClinVar PMID:25741868
- SUOX: IAGP from ClinVar PMID:12368985
- MYLK: IAGP from ClinVar PMID:25741868
- CC2D1A: IAGP from ClinVar PMID:25741868
- ILK: EXP from CTD PMID:20064661
- NSD1: IAGP from ClinVar; IAGP from ClinVar PMID:12464997; IAGP from ClinVar PMID:25741868
- MYCN: IAGP from ClinVar PMID:25741868
- PLCB1: IAGP from ClinVar PMID:25741868
- ARID1B: EXP from CTD PMID:29942082; IAGP from ClinVar PMID:17576681; IAGP from ClinVar PMID:21801163; 2 more
- MMACHC (metabolism of cobalamin associated C): IAGP from ClinVar PMID:16311595
- NPY: EXP from CTD PMID:20064661
- MLYCD (malonyl-CoA decarboxylase): IAGP from ClinVar PMID:28492532
- RORB (RAR related orphan receptor B): IAGP from ClinVar PMID:25741868; IAGP from ClinVar PMID:28492532
- SRRT: IAGP from ClinVar PMID:25741868
- KMT2D: IAGP from ClinVar PMID:20711175; IAGP from ClinVar PMID:21280141; IAGP from ClinVar PMID:25741868; 1 more
- CTDP1: IAGP from ClinVar PMID:25741868
- CDH23 (cadherin related 23): IAGP from ClinVar PMID:28492532
- SZT2: IAGP from ClinVar PMID:23932106; IAGP from ClinVar PMID:25741868; IAGP from ClinVar PMID:28492532
- TBC1D24: IAGP from ClinVar PMID:23526554; IAGP from ClinVar PMID:24033266; IAGP from ClinVar PMID:24291220; 2 more
- LZTR1: IAGP from ClinVar PMID:25741868
- NEXMIF: EXP from CTD PMID:29942082; IAGP from ClinVar; IAGP from ClinVar PMID:15466006; 3 more
- STRA6: IAGP from ClinVar PMID:19839040
- EML1: ISO PMID:9236234
- PPFIBP1: IAGP from ClinVar PMID:25741868
- MN1: IAGP from ClinVar PMID:25741868
- PHACTR1: IAGP from ClinVar PMID:25741868
- KIRREL2: IAGP from ClinVar PMID:25741868
- CCDC78: IAGP from ClinVar PMID:28492532
- MACF1: IAGP from ClinVar PMID:25741868
- AHCY: IAGP from ClinVar PMID:25741868
- CDH1: IAGP from ClinVar PMID:25186627; IAGP from ClinVar PMID:25741868
- MYH3: IAGP from ClinVar PMID:25741868
- ARHGEF15: IAGP from ClinVar PMID:28492532
- LINS1: IAGP from ClinVar; IAGP from ClinVar PMID:28492532
- GRIK2: IAGP from ClinVar; IAGP from ClinVar PMID:25741868
- RNU6ATAC: IAGP from ClinVar PMID:25741868
- OTC: IAGP from ClinVar PMID:10799432; IAGP from ClinVar PMID:25433810; IAGP from ClinVar PMID:25741868
- GRM7: IAGP from ClinVar PMID:25741868
- MYH9: IAGP from ClinVar PMID:25741868
- TUBB2B: IAGP from ClinVar PMID:18414213; IAGP from ClinVar PMID:22591407; IAGP from ClinVar PMID:25741868
- SCN4A (sodium voltage-gated channel alpha subunit 4): IAGP from ClinVar PMID:1310898
- SLC39A13: IAGP from ClinVar PMID:28492532
- CHRNA4: IAGP from ClinVar PMID:25741868; IAGP from ClinVar PMID:28492532
- HOGA1: IAGP from ClinVar PMID:25741868
- KIAA0586: IAGP from ClinVar PMID:25741868
- SETD2: IAGP from ClinVar; IAGP from ClinVar PMID:25741868; IAGP from ClinVar PMID:28492532
- PAWR: ISO PMID:10349840
- TBCK: IAGP from ClinVar PMID:16199547; IAGP from ClinVar PMID:25741868; IAGP from ClinVar PMID:28492532
- MIR494: ameliorates, ISO PMID:32308116
- FOXRED1: IAGP from ClinVar PMID:20818383
- PGAP3: IAGP from ClinVar PMID:24439110; IAGP from ClinVar PMID:25741868
- SPTAN1: IAGP from ClinVar PMID:25741868; IAGP from ClinVar PMID:28492532; IAGP from ClinVar PMID:33818783
- NPRL3: IAGP from ClinVar PMID:17576681; IAGP from ClinVar PMID:25741868; IAGP from ClinVar PMID:28492532
- GRIN2A: EXP from CTD PMID:20890276; IAGP from ClinVar; IAGP from ClinVar PMID:16199547; 4 more
- AGRN: IAGP from ClinVar PMID:25741868
- STAMBP: EXP from CTD PMID:23542699
- NGLY1: IAGP from ClinVar PMID:16199547; IAGP from ClinVar PMID:25741868
- SLC6A1: EXP from CTD PMID:29942082; IAGP from ClinVar; IAGP from ClinVar PMID:22495306; 5 more
- LETM1 (leucine zipper and EF-hand containing transmembrane protein 1): IAGP from ClinVar PMID:25741868
- BCKDK: IAGP from ClinVar PMID:25741868
- GCDH: IAGP from ClinVar PMID:25741868
- RHOBTB2: IAGP from ClinVar PMID:18298893; IAGP from ClinVar PMID:25741868
- NRG1: ISO PMID:28350885
- VPS13B: IAGP from ClinVar PMID:12730828
- SPAST: IAGP from ClinVar; IAGP from ClinVar PMID:20932283
- PIGT: IAGP from ClinVar PMID:25741868
- SLC9A6: IAGP from ClinVar PMID:25741868
- PDYN: ISO PMID:7898641; ISO PMID:8528458
- SETBP1: IAGP from ClinVar PMID:25741868; IAGP from ClinVar PMID:28492532
- TANGO2: IAGP from ClinVar PMID:25741868; IAGP from ClinVar PMID:26805781
- FTO: IAGP from ClinVar PMID:28492532
- INO80: IAGP from ClinVar PMID:25558065
- ZFX: IAGP from ClinVar PMID:25741868
- NTRK1: IAGP from ClinVar PMID:10982191; IAGP from ClinVar PMID:25741868
- DOCK7: IAGP from ClinVar PMID:17576681; IAGP from ClinVar PMID:25741868
- BPTF: IAGP from ClinVar PMID:25741868
- POT1: IAGP from ClinVar PMID:24686849; IAGP from ClinVar PMID:25741868
- YWHAZ: IAGP from ClinVar PMID:25741868
- AUTS2: EXP from CTD PMID:20502679; IAGP from ClinVar PMID:25205402; IAGP from ClinVar PMID:25533962; 1 more
- NDUFS1 (NADH:ubiquinone oxidoreductase core subunit S1): IAGP from ClinVar PMID:25741868
- CHRNB2: IAGP from ClinVar PMID:25741868; IAGP from ClinVar PMID:26467025; IAGP from ClinVar PMID:28492532
- PPFIA3: IAGP from ClinVar; IAGP from ClinVar PMID:25741868
- CTC1: IAGP from ClinVar PMID:22267198
- TNK2: IAGP from ClinVar PMID:23686771; IAGP from ClinVar PMID:28492532
- NAXD: IAGP from ClinVar PMID:25741868
- CASP8: treatment, ISO PMID:11493022
- LMTK3: IAGP from ClinVar PMID:25741868
- SUCLG1 (succinate-CoA ligase GDP/ADP-forming subunit alpha): IAGP from ClinVar PMID:20197121
- MYO15A: IAGP from ClinVar PMID:17546645
- HDAC4: IAGP from ClinVar PMID:25741868; ISO PMID:19672313
- CDH8: IAGP from ClinVar PMID:25741868
- PNPO: IAGP from ClinVar PMID:15772097; IAGP from ClinVar PMID:17216302; IAGP from ClinVar PMID:19759001; 2 more
- PPIA: ISO PMID:20626060
- GIGYF1: IAGP from ClinVar PMID:25741868
- ATP7B: IAGP from ClinVar PMID:10453196
- GATM: IAGP from ClinVar PMID:25741868
- CSNK2A1: IAGP from ClinVar PMID:11574463; IAGP from ClinVar PMID:25741868; IAGP from ClinVar PMID:27048600
- SLC6A8: IAGP from ClinVar PMID:16199547; IAGP from ClinVar PMID:25741868
- DMAP1: IAGP from ClinVar PMID:25741868
- CYP21A2: IAGP from ClinVar PMID:12213891
- KMT2C: IAGP from ClinVar; IAGP from ClinVar PMID:25741868
- ZEB2: IAGP from ClinVar; IAGP from ClinVar PMID:25741868
- AZGP1: ISO PMID:28576733
- MTHFR: IAGP from ClinVar PMID:25741868
- DLL1: IAGP from ClinVar PMID:25741868
- L2HGDH: EXP from CTD PMID:15385440; IAGP from ClinVar PMID:16134148
- RNASEH2A: IAGP from ClinVar PMID:17846997; IAGP from ClinVar PMID:21454563; IAGP from ClinVar PMID:25741868
- DMD: IAGP from ClinVar PMID:25741868; IAGP from ClinVar PMID:28492532
- PAH: IAGP from ClinVar PMID:10394930; IAGP from ClinVar PMID:10479481; IAGP from ClinVar PMID:11486900
- ALDH5A1: IAGP from ClinVar PMID:11243727; IAGP from ClinVar PMID:25741868; IAGP from ClinVar PMID:28492532; 2 more
- EP300: IAGP from ClinVar; IAGP from ClinVar PMID:25741868; IAGP from ClinVar PMID:28492532
- CAPN1: treatment, ISO PMID:25924429
- UTP20: IAGP from ClinVar PMID:25741868
- HIVEP2: IAGP from ClinVar; IAGP from ClinVar PMID:25741868; IAGP from ClinVar PMID:28492532
- ALG1: IAGP from ClinVar PMID:17576681; IAGP from ClinVar PMID:25741868
- PITRM1: IAGP from ClinVar PMID:25741868
- DHPS: IAGP from ClinVar PMID:25741868
- CELSR1: IAGP from ClinVar PMID:25741868
- RYR3: IAGP from ClinVar; IAGP from ClinVar PMID:10664581; IAGP from ClinVar PMID:25741868; 1 more
- SCN1B (sodium voltage-gated channel beta subunit 1): IAGP from ClinVar PMID:15671291; IAGP from ClinVar PMID:19522081; IAGP from ClinVar PMID:19710327; 3 more
- KCNB1: IAGP from ClinVar PMID:1881453; IAGP from ClinVar PMID:25741868; IAGP from ClinVar PMID:28492532 | disease progression, ISO PMID:24494598 | susceptibility, IAGP PMID:32954514
- LYST (lysosomal trafficking regulator): IAGP from ClinVar PMID:25741868
- CREBBP: IAGP from ClinVar; IAGP from ClinVar PMID:25741868
- NOTCH3: IAGP from ClinVar PMID:11102981; IAGP from ClinVar PMID:26467025
- AGO1: IAGP from ClinVar; IAGP from ClinVar PMID:25741868
- DDC: IAGP from ClinVar PMID:25001633
- ABCC8: IAGP from ClinVar; IAGP from ClinVar PMID:25741868; ISO PMID:18021373
- CLDN5: IAGP from ClinVar PMID:25741868
- GBA1: IAGP from ClinVar PMID:10079102; IAGP from ClinVar PMID:10796875; IAGP from ClinVar PMID:12595585
- ASL (argininosuccinate lyase): IAGP from ClinVar PMID:11747432; IAGP from ClinVar PMID:12384776
- TP63 (tumor protein p63): IAGP from ClinVar PMID:10535733
- AP2M1: IAGP from ClinVar PMID:25741868
- CACNA1D: IAGP from ClinVar; IAGP from ClinVar PMID:25741868; IAGP from ClinVar PMID:28492532
- SURF1: IAGP from ClinVar PMID:25741868; IAGP from ClinVar PMID:28492532
- HCN2: IAGP from ClinVar; IAGP from ClinVar PMID:25741868
- IFIH1: IAGP from ClinVar PMID:25741868
- COL5A2: IAGP from ClinVar PMID:25741868
- GET4: IAGP from ClinVar PMID:25741868; IAGP from ClinVar PMID:32395830
- GNAO1: EXP from CTD PMID:29942082; IAGP from ClinVar PMID:17576681; IAGP from ClinVar PMID:25741868
- NALCN: IAGP from ClinVar PMID:25741868; IAGP from ClinVar PMID:26923739; IAGP from ClinVar PMID:28492532
- MAGEL2: IAGP from ClinVar; IAGP from ClinVar PMID:25473036; IAGP from ClinVar PMID:25741868; 1 more
- KDM3B: IAGP from ClinVar PMID:25741868
- ARF3: IAGP from ClinVar PMID:25741868
- CNKSR2: IAGP from ClinVar; IAGP from ClinVar PMID:25741868
- ACADS: IAGP from ClinVar PMID:14506246
- FMN2: IAGP from ClinVar PMID:25741868
- TBX19: IAGP from ClinVar PMID:25741868
- CBS: IAGP from ClinVar PMID:10363126; IAGP from ClinVar PMID:25741868
- ADSL: IAGP from ClinVar PMID:12368987; IAGP from ClinVar PMID:25741868; IAGP from ClinVar PMID:28492532
- HES1 (hes family bHLH transcription factor 1): treatment, ISO PMID:23928226

Genes annotated directly: IAGP from ClinVar (153):
MYO6 IL1RAPL1 TBCE SLC6A2 PRICKLE2 ZNF711 WASF1 MED13 AHDC1 BRSK2 DHX58 SHOC2 CDH4 LAMC1 BAZ2B STPG3 SREBF2 ABCC9 HTR2C ADRA2B NCKAP1 DISP1 KCNN2 ADCY2 FGFR1
BASP1 ADAR NLGN3 BORCS5 MATR3 GOPC CALHM4 MUC4 ZBTB18 ELP2 UNC13A KIF22 UBN2 MAP2 NEMF INTS1 UNC13B TAF1 KMT2B DNHD1 AFF2 MFN1 KCNT2 TMLHE GGCX
NLGN2 FASN KCNH2 CSMD1 BCORL1 MYH15 AARS2 FAM184A TUBB2A DIP2B CHD3 SATB1 SLC1A4 ICE2 RFX6 SMS MID1 TANC2 SAMD9 CHD1 SIRT5 PLXNA1 CDK13 MT-ATP6 PAXX
LOC130004139 GABRE SH2D1A PIK3AP1 PIGL TMEM203 STT3A COMT KCNK3 HMGCS2 KIFBP TSPOAP1 CTNNB1 MAST4 JARID2 ABCA13 VRK2 SET CDK16 CDC42BPB GALC MYO9A ZNF292 SLC9A1 SEMA5A
HERC2 NRXN3 ARFGEF2 SLC45A1 ATXN2 KCND2 PRPS1 LGALS9 GABBR2 CALHM6 EXD3 VGLL2 SYNCRIP DLG2 MYO5A HMGB1 BRPF1 BOD1 TOPORS HSF2 IKZF1 BFSP2 RPH3A SON PRR12
SRRM2 NARS1 MANBA CNTN4 PDZD7 UBR4 LINGO1 NSD2 NAA15 TMEM63B ATP10B PC CNTN5 TFE3 MDGA2 TTI2 G6PC1 SNF8 DNAH7 PORCN EIF4A2 CTNND2 FABP7 SYT12 ANK2
HECW2 FBXO28 SCN7A

Genes annotated directly: ISS from MouseDO (4):
- C1QA (complement C1q A chain)
- CDYL (chromodomain Y like)
- SCAMP5 (secretory carrier membrane protein 5)
- SYN2 (synapsin II)

Disease: epilepsy
A brain disease that is characterized by the occurrance of at least two unprovoked seizures resulting from a persistent epileptogenic abnormality of the brain that is able to spontaneously generate paroxysmal activity and typically manifested by sudden brief episodes of altered or diminished consciousness, involuntary movements, or convulsions.
Identifier: DOID:1826
Synonyms: aura; auras; awakening epilepsy; convulsions; cryptogenic epilepsies; cryptogenic epilepsy
Parent terms: is a brain disease
Child terms with annotated genes: Borjeson-Forssman-Lehmann syndrome (1); electroclinical syndrome (446); Baraitser-Winter syndrome (2); salt and pepper syndrome (7); Pitt-Hopkins syndrome (4); MEHMO syndrome (1); syndromic X-linked intellectual disability Hedera type (2); Christianson syndrome (9); autosomal dominant intellectual developmental disorder 60 with seizures (2); neurodevelopmental disorder with hypotonia, stereotypic hand movements, and impaired language (2); stress-induced childhood-onset neurodegeneration with variable ataxia and seizures (1); neurodevelopmental disorder with language delay and seizures (1); polyhydramnios, megalencephaly, and symptomatic epilepsy (1); neurodevelopmental disorder with hypotonia and speech delay (1); neurodevelopmental disorder with hypotonia, language delay, and skeletal defects with or without seizures (2); Halperin-Birk syndrome (1); neurodevelopmental disorder with seizures and gingival overgrowth (1); neurodevelopmental disorder with seizures, hypotonia, and variable spasticity (1); cerebellar atrophy, developmental delay, and seizures (1); cerebellar atrophy with seizures and variable developmental delay (2); neurodevelopmental disorder with ataxia and brain abnormalities (1); neurodevelopmental disorder with seizures and joint laxity (1); microcephaly, epilepsy, and diabetes syndrome (3); autosomal recessive spinocerebellar ataxia 12 (1); developmental delay and seizures with or without movement abnormalities (2); microcephaly, growth deficiency, seizures, and brain malformations (1); complex cortical dysplasia with other brain malformations 15 (1); neurodevelopmental disorder with regression, abnormal movements, loss of speech, and seizures (1); intellectual developmental disorder with autistic features and language delay, with or without seizures (1); branched-chain keto acid dehydrogenase kinase deficiency (1); pyridoxamine 5'-phosphate oxidase deficiency (1); Kohlschutter-Tonz syndrome (1); KINSSHIP syndrome (1); visual epilepsy (164); status epilepticus (212); generalized epilepsy (279); focal epilepsy (246); NEURODEVELOPMENTAL DISORDER WITH MICROCEPHALY, SEIZURES, AND NEONATAL CHOLESTASIS (1); Neurodevelopmental Disorder with Seizures and Speech and Walking Impairment (1); Intellectual Developmental Disorder with Dysmorphic Facies, Seizures, and Distal Limb Anomalies (1); Neurodevelopmental Disorder with Microcephaly, Epilepsy, and Hypomyelination (1); Hyperglycinemia, Lactic Acidosis, and Seizures (2); Intellectual Developmental Disorder with Seizures and Language Delay (1); Neurodevelopmental Disorder with Seizures and Brain Abnormalities (1); Wittwer Syndrome (2); NEURODEVELOPMENTAL DISORDER WITH ABSENT LANGUAGE AND VARIABLE SEIZURES (1); Neurodevelopmental Disorder with Seizures and Nonepileptic Hyperkinetic Movements (1); NEURODEVELOPMENTAL DISORDER WITH NONSPECIFIC BRAIN ABNORMALITIES AND WITH OR WITHOUT SEIZURES (2); ONYCHODYSTROPHY, OSTEODYSTROPHY, IMPAIRED INTELLECTUAL DEVELOPMENT, AND SEIZURES SYNDROME (1); Stomatin-Deficient Cryohydrocytosis with Mental Retardation, Seizures, Cataracts, and Massive Hepatosplenomegaly (1); POIRIER-BIENVENU NEURODEVELOPMENTAL SYNDROME (2); Progressive Microcephaly with Seizures and Cerebral and Cerebellar Atrophy (1); HYPOMAGNESEMIA, SEIZURES, AND INTELLECTUAL DISABILITY (2); NEURODEVELOPMENTAL DISORDER WITH SEIZURES, SPASTICITY, AND COMPLETE OR PARTIAL AGENESIS OF THE CORPUS CALLOSUM (1); NEURODEVELOPMENTAL DISORDER WITH DYSTONIA AND SEIZURES (1); Myopathy, Epilepsy, and Progressive Cerebral Atrophy (1); NEURODEVELOPMENTAL DISORDER WITH HYPERKINETIC MOVEMENTS, SEIZURES, AND STRUCTURAL BRAIN ABNORMALITIES (1); Alcohol Withdrawal Seizures (6); Neurodevelopmental Disorder with Epilepsy, Cataracts, Feeding Difficulties, and Delayed Brain Myelination (1); neurodevelopmental disorder with hearing loss, seizures, and brain abnormalities (1)
